Organism: Bos taurus
Source: Gene Ontology annotations
Aspect: molecular function
Evidence codes: IBA biological aspect of ancestor; IEA electronic annotation

Genes annotated directly (3):
- B3GALT9 (beta-1,3-galactosyltransferase 9): enables, IBA
- GGTA1 (glycoprotein alpha-galactosyltransferase 1): enables, IBA
- GLT6D1: enables, IBA

Genes annotated directly: enables, IEA (72):
ABCA2 ALG11 ALG12 ALG2 ALG9 B3GLCT B4GALT1 B4GALT2 B4GALT3 B4GALT4 B4GALT5 B4GALT6 C1GALT1 CHPF EOGT EXT1 EXT2 EXTL1 EXTL2 EXTL3 F6QK68 FUT4 FUT6 FUT8 FUT9
GCNT1 GCNT2 GCNT3 GCNT4 GCNT7 GLT1D1 GLT8D1 GLT8D2 GXYLT1 GXYLT2 GYG1 GYG2 LARGE1 LARGE2 LFNG MFNG MGAT4B MGAT5 OGT PARP1 PARP10 PARP11 PARP12 PARP14 PARP16
PARP2 PARP3 PARP4 PARP6 PARP8 PARP9 PGAP4 PIGA PIGB PIGZ POFUT3 POFUT4 POMGNT2 RFNG TIPARP TNKS TNKS2 UGCG XXYLT1 XYLT1 XYLT2 ZC3HAV1

Further genes annotated to more specific terms (179):
A0A3Q1MBJ2, A0A3Q1MZC4, A0AAA9TPI6, A4GALT, A4GNT, ABO, AGL, ALG1, ALG10, ALG3, ALG5, ALG6, ALG8, APRT, ART1, ART3, B3GALNT2, B3GALT1, B3GALT2, B3GALT4, B3GALT5, B3GALT6, B3GAT1, B3GAT2, B3GAT3,
B3GNT2, B3GNT3, B3GNT4, B3GNT5, B3GNT6, B3GNT7, B3GNT8, B3GNT9, B4GALNT1, B4GALNT2, B4GALNT3, B4GALNT4, B4GAT1, C13H20orf173, CHPF2, CHSY1, CHSY3, COLGALT1, COLGALT2, CSGALNACT1, CSGALNACT2, DERPC, DPM1, DPY19L1, DPY19L2,
DPY19L3, E1B8W6, E1BA06, E1BAP6, E1BI74, FUT1, FUT2, FUT2B, FUT7, GALNT1, GALNT10, GALNT11, GALNT12, GALNT13, GALNT14, GALNT15, GALNT16, GALNT17, GALNT18, GALNT2, GALNT3, GALNT5, GALNT6, GALNT7, GALNT8,
GALNT9, GALNTL6, GBA1, GBA2, GBE1, GBGT1, GLT6D2, GYS1, GYS2, HAS1, HAS2, HAS3, HEXA, HPRT1, LACC1, LALBA, LOC100138004, LOC100138908, LOC100140261, LOC100296421, LOC107132045, LOC112441637, LOC510369, LOC525484, LOC530553,
LOC540544, LOC615303, LOC618664, LOC781988, LOC788520, LOC790312, MGAT1, MGAT2, MGAT3, MGAT4A, MGAT4C, MGAT4D, MGAT4E, MGAT4F, MGAT5B, MTAP, NAMPT, PIGM, PIGV, PLOD3, PNP, POFUT1, POFUT2, POGLUT1, POGLUT2,
POMGNT1, POMT1, POMT2, PPAT, PYGB, PYGL, PYGM, QNG1, QPRT, QTMAN, QTRT1, QTRT2, RXYLT1, SIRT2, SIRT4, SIRT6, SMCO3, ST3GAL1, ST3GAL2, ST3GAL3, ST3GAL4, ST3GAL5, ST3GAL6, ST6GAL1, ST6GAL2,
ST6GALNAC1, ST6GALNAC2, ST6GALNAC3, ST6GALNAC4, ST6GALNAC5, ST6GALNAC6, ST8SIA1, ST8SIA2, ST8SIA3, ST8SIA4, ST8SIA5, ST8SIA6, STT3A, STT3B, TMEM260, TMTC1, TMTC2, TMTC3, TMTC4, UGGT1, UGGT2, UGT1A1, UGT2A1, UGT2B10, UGT3A2,
UGT8, UMPS, UPP1, UPP2

GO term: glycosyltransferase activity
Catalysis of the transfer of a glycosyl group from one compound (donor) to another (acceptor).
Identifier: GO:0016757
Synonyms: transferase activity, transferring glycosyl groups; transglycosidase activity; transglycosylase activity
Parent terms: is a transferase activity
Child terms with annotated genes: UDP-glycosyltransferase activity (127); sialyltransferase activity (21); hexosyltransferase activity (177); pentosyltransferase activity (56)
